Organism: Saccharomyces cerevisiae S288C
Source: Saccharomyces Genome Database phenotype annotations

Genes whose perturbation gives this phenotype (3):
- CDC26 (anaphase promoting complex subunit CDC26): null, heterozygous diploid, systematic mutation set PMID:14718172
- YDR230W: null, heterozygous diploid, systematic mutation set PMID:14718172
- YHI9 (Yhi9p): null, heterozygous diploid, systematic mutation set PMID:14718172

Phenotype: resistance to chemicals: decreased (zidovudine)
Parent terms: is a resistance to chemicals: decreased
